GO term: negative regulation of muscle cell differentiation
Species: Drosophila melanogaster
Database: Gene Ontology annotations
Description: Any process that stops, prevents, or reduces the frequency, rate or extent of muscle cell differentiation.
Identifier: GO:0051148
Synonyms: down regulation of muscle cell differentiation; down-regulation of muscle cell differentiation; downregulation of muscle cell differentiation
Parent terms: is a negative regulation of cell differentiation; is a regulation of muscle cell differentiation
Regulates: negatively regulates muscle cell differentiation
Child terms with annotated genes: negative regulation of striated muscle cell differentiation (1)
Aspect: biological process
Evidence codes: IMP mutant phenotype

Genes annotated directly (1):
- zfh1 (Zn finger homeodomain 1): involved in, IMP PMID:29629869

Further genes annotated to more specific terms (1):
- mir-1 (mir-1 stem loop)
